microRNA: hsa-miR-1197
Species: Homo sapiens
Database: DIANA-TarBase v9

Targets supported by HITS-CLIP (369):
AAK1, ABCC9, ABI1, ABLIM3, ACACA, ADAMTSL1, ADGRF5, ADGRL2, AK5, ALAD, ALS2, ANKRD17, ANKRD50, ANO10, AP1G1, AP1M1, APC2, APEX1, ARHGEF12, ARIH1, ASXL2, ATN1, ATP2A2, ATP6V0C, ATP6V1G2,
ATP9A, ATRN, BACE2, BAZ2B, BCAP31, BIRC2, CA8, CADM2, CAVIN1, CCDC47, CCND1, CDC27, CDC73, CDYL2, CEP126, CFAP43, CHD4, CHD5, CHORDC1, CHPT1, CIAO3, CISD2, CIT, CLSTN3, CMC1,
CMIP, CNOT6L, COG1, COTL1, CPLX2, CPNE5, CPNE8, CPSF6, CREBRF, CREG2, CRELD2, CRIM1, CRKL, CSTPP1, CUL5, DCUN1D4, DCX, DENND6A, DENR, DGCR2, DHX8, DICER1, DLC1, DNAH7, DNAJC10,
DPP8, DSTN, DYNC1H1, DYNC1I1, EFNA5, EI24, EIF3A, EIF4ENIF1, EIF5, EMC1, EMP2, ENG, ENSG00000197991, ENSG00000260272, ENSG00000266086, ENSG00000271741, ENSG00000283228, ENSG00000285238, ENSG00000285837, EPHA4, EPHA7, ERBIN, ESRRA, EWSR1, FAAP100,
FAM107A, FBXL17, FBXO38, FKBP4, FLNA, FLNC, FN1, FN3KRP, FOLH1, FRS2, G2E3, G6PD, GABRG3, GALNT16, GBF1, GJA1, GPR146, GPR157, GRIN1, GRIN2B, GSPT2, GSS, GUCY1B1, HIF1A, HIPK3,
HIVEP2, HNRNPD, HNRNPR, HS3ST1, HSPG2, IARS2, IL1RAPL1, IL6ST, ING2, INPP4A, INTS2, IPO7, ITM2B, ITPR1, ITPR2, JAG1, KBTBD2, KCNA3, KCNA4, KCNH7, KCNT1, KDM1B, KIAA1549L, KIF2A, KIF5B,
KLHL2, KLHL24, KLHL3, KMT2C, LAMB1, LAPTM4A, LAPTM4B, LIFR, LMTK1, LRP1B, LRP4, LRRN1, LYPD6, MAP1A, MAP3K14, MARCHF6, MCCC1, MED13, MED6, MET, MIA-RAB4B, MKRN1, MPPED1, MRPL45, MSRA,
MTA3, MTARC2, MYO1B, MYO5A, N4BP2L1, NAA25, NAP1L2, NCOA2, NDRG2, NDUFA5, NFAT5, NFIA, NFIB, NFIX, NKTR, NMNAT2, NOL4L, NOP58, NRCAM, NT5DC2, NUCB1, OGFRL1, OPCML, OSBPL8, PABIR1,
PAK3, PARK7, PBRM1, PCDH19, PCDH20, PCDHGC3, PCM1, PDCD4, PECAM1, PHC3, PHLDA3, PIAS1, PIK3C2B, PIK3R4, PLEKHA1, PLPBP, PNMA1, POR, POT1, POU2F1, PPP2R5D, PREX1, PRICKLE2, PRKACB, PRKAR1B,
PRKCI, PRKDC, PRPF39, PRRG3, PSMA7, PSMC5, PSMD4, PTEN, PTK2, PTPN11, PTPN4, PTPN9, PTPRG, PTPRZ1, QPCT, RAB4B, RABGAP1L, RAD23B, RAP2A, RAPGEF4, RBFOX2, RBM17, RBM20, RC3H2, RELN,
RHOT1, RIC8B, RIMS2, RLIG1, RNF144A, RNF152, RNF34, ROBO2, RPL10A, RPL19, RRAGC, RSF1, RTCB, RYR3, SAMD4A, SBNO1, SBNO2, SCAPER, SCFD1, SCIN, SEPHS2, SEPTIN7, SESN3, SESTD1, SETD1B,
SETX, SGK1, SHANK3, SIPA1L2, SIRPA, SLBP, SLC1A4, SLC25A22, SLC25A4, SLC25A6, SLC2A1, SLC32A1, SLC44A1, SLC60A1, SLC71A2, SLC9A7, SMAD9, SMIM14, SMURF2, SNRNP200, SNX27, SNX4, SOCS5, SORCS1, SORCS3,
SPOCK1, SPOCK3, SRGAP3, SRSF1, STAG1, STT3A, STXBP5L, SYT16, SYT6, TAF1, TBC1D14, TBL1XR1, TEF, TENM3, TEX2, TFDP1, TGOLN2, TJP1, TKT, TLK2, TM4SF1, TMSB4X, TNKS, TOPORS, TOR1B,
TP53RK, TRAK2, TRAPPC9, TRIM33, TRIM45, TRIM47, TSC2, TSPYL4, TTC14, TTC17, TXNL1, UBLCP1, UBN2, UBR1, UBR4, UBR5, UGGT1, UGP2, ULK2, URGCP-MRPS24, USP24, USP7, USP9Y, UTRN, VEZF1,
VLDLR, WDR33, WDSUB1, XIAP, XRCC1, XRCC6, YWHAB, ZBTB20, ZFX, ZFYVE9, ZMYM6, ZNF292, ZNF365, ZNF507, ZNF532, ZNF638, ZNF644, ZNF841, ZNRF3
